Gene set: PMC7952552-41598 2021 85319 MOESM1 ESM.docx-1-AKT2 AKT2
Species: Homo sapiens
Database: Enrichr library Rummagene kinases
Study: PMC7952552
Set type: gene sets mined from supplementary tables of open-access papers
Resource: https://rummagene.com/

Genes (12):
ARID2, BRAF, CASP8, CDK4, CDKN2A, CTNNB1, EGFR, ERBB2, ERBB3, ERBB4, FGFR1, FGFR2
